GO term: arsenate reductase (glutaredoxin) activity
Species: Escherichia coli K-12
Database: Gene Ontology annotations
Description: Catalysis of the reaction: arsenate + reduced glutaredoxin = arsenite + oxidized glutaredoxin. Glutaredoxin functions as the electron donor for arsenate reduction. The electron flow therefore is ( NADPH -> glutathione reductase (EC:1.6.4.2) -> ) glutathione -> glutaredoxin -> arsenate reductase, i.e. glutathione is reduced by glutathione reductase and glutaredoxin is reduced by glutathione.
Identifier: GO:0008794
Parent terms: is a oxidoreductase activity, acting on phosphorus or arsenic in donors, disulfide as acceptor
Aspect: molecular function
Evidence codes: IEA electronic annotation; ISS sequence or structural similarity

Genes annotated directly (2):
- arsC (arsenate reductase): enables, IEA; ISS; ISS PMID:7860609
- yfgD (putative oxidoreductase YfgD): enables, IEA
